Disease: dysgerminoma
Species: Caenorhabditis elegans
Database: Alliance of Genome Resources disease annotations
Description: A germ cell cancer that derives from cells that give rise to egg cells.
Identifier: DOID:4441
Synonyms: disgerminoma; disgerminomas; dysgerminomas
Parent terms: is a ovarian cancer; is a germinoma
Evidence codes: IEA electronic annotation

Associated genes (2):
- egl-15 (Myoblast growth factor receptor egl-15;receptor protein-tyrosine kinase): implicated via orthology, IEA based on FGFR2 (Hsa)
- F59F5.3 (Protein kinase domain-containing protein): implicated via orthology, IEA based on KIT (Hsa)
